Phenotype: normal mitotic DNA damage checkpoint during cellular response to streptonigrin
Species: Schizosaccharomyces pombe
Database: PomBase single-locus phenotype annotations
Description: A cell cycle checkpoint phenotype in which any mitotic DNA damage checkpoint is normal (i.e. indistinguishable from wild type) when the cell is exposed to streptonigrin. A DNA damage checkpoint normally regulates progression through the cell cycle in response to DNA damage.
Identifier: FYPO:0006865
Synonyms: normal DNA damage checkpoint during cellular response to streptonigrin during mitotic cell cycle; normal mitotic DNA damage checkpoint activation during cellular response to streptonigrin; normal mitotic DNA damage checkpoint during cellular response to rufocromomycin; normal mitotic DNA damage checkpoint during cellular response to streptonigrin during vegetative growth
Parent terms: is a normal mitotic DNA damage checkpoint

Genes whose perturbation gives this phenotype (1):
- cds1 (replication checkpoint kinase cds1): cds1delta (deletion, microscopy) PMID:28775153
